# Mafa (MAF bZIP transcription factor A)

Organism: Mus musculus
Source: UniBind robust binding sites
Method: ChIP-seq peaks with a well-placed motif match, within 1000 bases of a transcription start site; from most of the collection's experiments

Genes with a site, most supported first (885):
Rb1cc1 ENSMUSG00000090031 Sgk3 Stau2 Eloc D030040B21Rik Mir30a Phf3 Rab23 Fam168b ENSMUSG00000095944 Gm38070 Gm8357 Nabp1 Gm31812 Akap19 Hspd1 Hspe1 Fam117b Creb1 Xrcc5 Cryba2 Dnpep Irs1 Psmd1
Lrrfip1 Ilkap Ing5 Phlpp1 Gm20753 Tmem37 Slc35f5 Gm37954 Dstyk Ppp1r12b Gm26642 Rnpep Gpr25 Camsap2 Tpr Odr4 Tor1aip1 Tor1aip2 Suco Atp1b1 Aldh9a1 ENSMUSG00000095752 Nuf2 Atf6 ENSMUSG00000053925
Dusp23 Tfb2m Cnst Rab3gap2 Mir215 Mir194-1 Flvcr1 ENSMUSG00000097845 Ppp2r5a Adgb Shprh Pde7b Med23 Rwdd1 Gm48045 Tube1 Fam229b Gm16364 Gm48839 Gm31992 Zbtb24 Cd164 Sesn1 Snx3 Ascc3
Duxf3 Gcc2 Septin10 Sowahc Dnajb12 Unc5b Lrrc20 Sar1a ENSMUSG00000112581 Mir5108 Ctnna3 Gnaz Midn Dazap1 Mbd3 Timm13 Map2k2 Ncln Gna11 Gm47561 Txnrd1 Gm38560 Tcp11l2 Ascl4 Fbxo7
ENSMUSG00000097692 Atxn7l3b ENSMUSG00000097185 Cpm ENSMUSG00000112871 ENSMUSG00000111926 Tbk1 Xpot Ptges3 Patz1 Ewsr1 Rhbdd3 Gck Ppp3r1 Sertad2 Pnpt1 Rtn4 Eml6 ENSMUSG00000085090 Zfp62 Mapk9 Mrnip Aff4 Gm12249 Trim11
2310058D17Rik Gm12265 Kcnj12 Ulk2 Pigl Ncor1 Map2k4 Snord118 Gm12306 Kcnab3os Cyb5d1 Naa38 Wrap53 Trp53 Tmem102 Plscr3 Kctd11 Srr Smg6 Mir3971 Tlcd3a Timm22 Blmh Nsrp1 Mir423
Trp53i13 Ksr1 Cltc Dhx40 Zfp652 Kpnb1 Msl1 Gm12359 Casc3 Atp6v0a1 Naglu Plekhh3 Aarsd1 Arhgap27 Tanc2 Ftsj3 Psmc5 Ern1 Arsg Slc16a6 Wipi1 Tmem94 Tsen54 Caskin2 Sec14l1
Ccdc40 Tbc1d16 Eif4a3 Sgsh Slc26a11 ENSMUSG00000085636 Oxld1 Ccdc137 Alyref Anapc11 Mafg Csnk1d Asxl2 1110002L01Rik Atad2b 5033421B08Rik Rock2 Asap2 Cmpk2 Crppa ENSMUSG00000091007 Pnpla8 Gm47096 G2e3 Gm47431
Eapp ENSMUSG00000096349 Nfkbia Mipol1 Prps1l3 Atl1 Map4k5 Psma3 4930404H11Rik Dhrs7 Kcnh5 Actn1 Gm47766 Cox16 Sipa1l1 Gm48242 Mideas Fos Ttll5 Erg28 Galc Gm47439 Ppp4r4 Gm47650 Gskip
Papola Vrk1 Eif5 Gm15996 Siva1 Brf1 9230104M06Rik Sp4 ENSMUSG00000092720 Akr1c19 Dip2c AW209491 H4c11 Hfe D130043K22Rik Mrs2 Ripk1 Serpinb6a Txndc5 ENSMUSG00000114638 Gm33195 Jarid2 Dtnbp1 Secisbp2 ENSMUSG00000025867
Gprin1 Pcbd2 Smad5 ENSMUSG00000098614 ENSMUSG00000098732 Zfp998 Zfp759 Ube2ql1 ENSMUSG00000090004 Arrdc3 ENSMUSG00000089827 9330111N05Rik Gm4211 Gfm2 Nsa2 Enc1 Fcho2 ENSMUSG00000097828 Trappc13 Trim23 Shld3 Gm15287 Pelo Gm10734 Isl1
Kctd6 Cdhr18 Psmd6 Rpl15 Nkiras1 Ube2e1 Kcnk16 Sec24c Tasor ENSMUSG00000115523 Mapk8 Ccser2 Ghitm Tspan14 Abhd4 Acin1 Mphosph8 Btf3-ps18 Mtmr6 Vmn1r-ps136 Hmbox1 Ints9 Ptk2b Bnip3l Xpo7
Tpt1 Gm4285 Tsc22d1 Ccdc122 Lacc1 Wbp4 Elf1 Gm9748 ENSMUSG00000115821 Mir5130 Kctd12 Cln5 Dnajc3 Tm9sf2 ENSMUSG00000085615 Gm54621 ENSMUSG00000115441 Gm23754 Rnf139 Gm49356 Sqle Zfat Gm49459 ENSMUSG00000099958 Puf60
Hsf1 Bop1 Dgat1 Eif3d Pla2g6 Tnrc6b Sgsm3 Zc3h7b Gm49502 Smdt1 Trmu Gm49548 Kif21a Gm49173 Col2a1 Asb8 Arf3 Gm49437 ENSMUSG00000116506 Atp5mc2 Mir688 D930007P13Rik Coro7 Hapstr1 Clxn
Pkp2 Fgd4 Rimbp3 Abcf3 Gm15760 Etv5 Gm49636 ENSMUSG00000116793 Rnf168 Zfp654 Cggbp1 App Bach1 Scaf4 Eva1c Son Gart Rcan1 ENSMUSG00000116929 Tfb1m 1700102H20Rik Zfp53 Srrm2 Hagh Fahd1
Capn15 1700022N22Rik ENSMUSG00000118107 Ergic1 Dusp1 Gm22327 Gm50018 Zfand3 Gm50019 Gm50244 Gm50218 Brd4 Gm26549 Zfp799 Ppp2r5d Nfya Oard1 Sgo1 Kdm4b Memo1 Birc6 Gm6552 Pkdcc Rpl21-ps7 Srbd1
Ttc7 4833418N02Rik Mtpap Gm18763 Gm7527 Esco1 Nrep Gm10549 Reep5 Reep2 Hdac3 Rell2 Spry4 ENSMUSG00000118257 Fgf1 Mcc Gm37828 Gramd2b Marchf3 Prrc1 Chsy3 Txnl1 Wdr7 Fech Mppe1
Tcf4 Poli Mbd2 Smad4 Atp5f1a Haus1 Gm30889 Zfp407 Ppp6r3 Ctsf Snx32 Gm37376 Znhit2 Atg2a Rtn3 Lgals12 Slc3a2 Tmem179b Hnrnpul2 Ttc9c Dagla Lrrc10b Zfand5 1110059E24Rik Abhd17b
Mir1192 Tjp2 Pabir1 Dock8 Vldlr Fgfbp3 Btaf1 Sorbs1 Pyroxd2 Arl3 Sfxn2 Ins1 Mxi1 Ccdc186 Ablim1 Usp6nl Etl4 Gpr158 Gm13327 Edf1 Sec16a 0610009E02Rik Surf4 Stkld1 Brd3os
Swi5 Slc25a25 Fpgs Gsn ENSMUSG00000108210 Kif5c Wdsub1 Cers6 Gorasp2 Gm26558 Scrn3 Cirsr Ube2e3 Itprid2 Nckap1 Zc3h15 Itgav Fam171b Madd Dgkz Cd59a Emc7 Srp14 Bahd1 Sqor
Myef2 Secisbp2l Mtln Sirpa Gpcpd1 Kif16bos Dstn Slc24a3 Srxn1 Phf20 Cnbd2 Scand1 Norad Rab5if 5430405H02Rik Ndrg3 Serinc3 0610039K10Rik Trp53rka Ncoa3 Gm11464 Slc9a8 Mims2 Gnas Myt1
Pex2 Chmp4c Pde7a Tbl1xr1 Gm43672 ENSMUSG00000105095 Gm22043 Rab33b Gm38160 Tsc22d2 Serp1 Eif2a 4931440P22Rik Tmem131l Trim2 Mir7011 Ubqln4 Lamtor2 Npr1 Gm43595 Cgn Gm43241 ENSMUSG00000000562 ENSMUSG00000074344 Strip1
ENSMUSG00000078604 Gstm4 Fnbp1l Mettl14 Rpl34 Gm42997 Papss1 Adh1 Eif4e Mir1956 Bcl10 Syde2 Spata1 Gng5 Ttll7 Dnajb4 Srsf11 Cfap418 ENSMUSG00000106355 Ints8 ENSMUSG00000081884 ENSMUSG00000046219 Gm11906 Pnrc1 Dnaja1
Mir207 Fam219a Dnai1 Tln1 Creb3 Exosc3 Ptpn3 Dnajc25 ENSMUSG00000092345 Pole3 4933430I17Rik Ptprd Zdhhc21 Usp1 Mier1 Dnai4 Dhcr24 Czib Elavl4 Ipp Prdx1 Hivep3 Cited4 Thrap3 Ago3
Ythdf2 Ahdc1 Arid1a Clic4 Srrm1 Gm15979 Grhl3 Mrto4 Emc1 Aldh4a1 Cplane2 Gm13059 Kcnab2 Nphp4 Smim1 Ttc34 Ccnl2 Sri Mapre3 ENSMUSG00000106229 Agbl5 Ost4 Cad Eif2b4 Snx17
Rnf4 Gm40318 8030423F21Rik Gm42486 Atp8a1 Gm5108 Hopx Rufy3 ENSMUSG00000088949 Bmp2k Gm9484 Mrps18c Helq Gm43511 Aff1 Nudt9 Gm43545 Gm43333 Lrrc8b Gm43592 Rpl5 Mtf2 Tmem175 Gak Ep400
Gm15559 ENSMUSG00000099130 Alkbh2 Fam222a Cabp1 Bicdl1 Rfc5 ENSMUSG00000086075 Pptc7 Vps29 Rad9b Anapc7 Kmt5a Tmed2 Nipsnap2 Asl Gtf2i Lamtor4 Fam20c ENSMUSG00000106127 Get4 Chlsn Chst12 Pan3 Katnal1
Tex26 ENSMUSG00000097321 Glcci1 A430035B10Rik Ica1 Gm26738 Snd1 Tmem209 Ssmem1 Lncpint Exoc4 ENSMUSG00000086762 Mkrn1 Gm10244 Mrps33 Pdia4 Snx10 Gadd45a E230016M11Rik Serbp1 Gm44235 Tet3 B230319C09Rik Tex261 A430078I02Rik
Gm44418 Kbtbd8 ENSMUSG00000085413 Mitf Brpf1 Gm43935 Creld1 Marchf8 Gm44957 Nop2 ENSMUSG00000107946 Eps8 Iapp Rps5 Napa Dmwd Opa3 Zfp109 Ltbp4 Hnrnpl Gm44702 Yif1b Zfp790 Gm12758 ENSMUSG00000086526
Lsm14a ENSMUSG00000108732 Pepd Gm44573 Emc10 Garin5a Kcnc3 ENSMUSG00000109491 Ptov1 Trpm4 Gm45486 Gtf2h1 Hps5 Prmt3 Ube3a Igf1r Idh2 Ap3b2 ENSMUSG00000108861 Ctxnd1 Zfand6 2610206C17Rik Map6 Gm26705 ENSMUSG00000065311
Xrra1 Spcs2 Gm44571 Rab6a Mrpl48 Atg16l2 Sbf2 Zbed5-ps ENSMUSG00000085049 Tead1 ENSMUSG00000085945 Btbd10 A730082K24Rik Polr3e Zkscan2 Sez6l2 Prss53 Gm44850 Gm45532 Hras Lrrc56 Rplp2 Chid1 Ap2a2 Ins2
Ppfia1 Camsap3 Gm10060 Gm15816 Gm26714 Adam9 Tm2d2 Plpp5 Ddhd2 Gm17484 Fnta Rnf170 Hook3 Gm45692 Lrp2bp Ankrd37 Cfap97 Spcs3 Mfap3l ENSMUSG00000109930 Clcn3 ENSMUSG00000045746 Cpe Zfp963 Slc25a42
Armc6 Sugp2 Pik3r2 ENSMUSG00000100691 Map1s Rab8a Gm16091 Mmaa ENSMUSG00000097174 Anapc10 Abce1 Cacna1a Rnaseh2a Gm45909 Herpud1 Gm15890 Hsf4 E2f4 Dhodh Ap1g1 Zcchc14 Spg7 Tubb3 Sprtn Exoc8
Tomm20 Tmem123 Gm47564 Zfp426 Fbxl12os Gm48069 Herpud2 Gm29642 ENSMUSG00000077483 Usp2 Hinfp Hyou1 ENSMUSG00000111088 Slc37a4 Sh2d7 Hykk Rcn2 Rpp25 Lrrc49 Glce Mir5133 2300009A05Rik Gm16759 Hacd3 Clpx
Gm23428 Aph1b Gm47169 Sltm Tcf12 Tmod2 Lysmd2 Elovl4 Dop1a Gm20537 Tmed3 ENSMUSG00000056418 ENSMUSG00000102097 ENSMUSG00000104167 4921534H16Rik Copb2 ENSMUSG00000051074 Faim Stag1 Ky Ryk Rbm6 Smarcc1 Mir6236 Dync1li1
Cmc1 Gm17399 Acvr2b 5830454E08Rik Ss18l2 5730405O15Rik Ddx3x AW822252 Tceal9 Txlng
